Disease: mitochondrial DNA depletion syndrome 8a
Species: Homo sapiens
Database: GenCC gene-disease validity submissions
Identifier: MONDO:0012792

Genes (1):
- RRM2B (ribonucleotide reductase regulatory TP53 inducible subunit M2B): strong (autosomal recessive, Labcorp Genetics (formerly Invitae)) PMID:8130196 PMID:12858174; supportive (autosomal recessive, Orphanet) PMID:24741716; strong (autosomal recessive, PanelApp Australia) PMID:24741716 PMID:32827185; definitive (autosomal recessive, G2P) PMID:17486094 PMID:19616983
